Organism: Mus musculus
Source: Enrichr library Allen Brain Atlas 10x scRNA 2021
Set type: marker genes of a cell type
Resource: https://portal.brain-map.org/

Up-regulated or higher (59):
Septin6, Sfxn3, Wdr1, Adamts2, Tmed7, Nipal3, Lgi2, Aff2, Eno1, Polr2a, Rad21, Arhgef18, Ak1, Enoph1, Ankrd35, Panx2, Syt14, Lcorl, Blcap, Flrt3, Sestd1, Sanbr, Miga1, Nicn1, Htr1a,
Kcnc4, Slc26a4, Lhx2, Slc16a7, Cpa6, Rufy1, Apaf1, Adcyap1r1, Sh3bgrl2, Rab21, Nr2c2, Tmem158, Sdc3, Asxl3, Carmil3, Ints6, Usp45, Prkab2, Eif2s3x, Anxa7, Slitrk4, Mtfp1, Prr36, Tank, Ntsr1,
Rspo3, Foxo1, Gsg1l, Map2k6, Socs2, Tmem33, Fstl1, Mapk3, Rasa3

Down-regulated or lower (9):
- Slc35f1 (solute carrier family 35, member F1)
- Lrp1b (low density lipoprotein-related protein 1B)
- Ahi1 (Abelson helper integration site 1)
- Ncam1 (neural cell adhesion molecule 1)
- Lrrtm4 (leucine rich repeat transmembrane neuronal 4)
- Lrrtm3 (leucine rich repeat transmembrane neuronal 3)
- Cit (citron)
- Astn2 (astrotactin 2)
- Slc2a13 (solute carrier family 2 (facilitated glucose transporter), member 13)

Set: Mouse 153 L2 IT ENTm
